Organism: Homo sapiens
Source: ChEA3 tissue library, prostate
Content: genes co-expressed with the factor in samples of this tissue

Co-expressed genes (300):
RAB1A, CDK7, VRK2, MCUB, CHMP2B, KATNA1, ZC3H15, PDCD10, PLEKHF2, SNRNP27, DYNC1LI1, PCGF1, CHIC2, S100A10, NCK1, AP3S1, PNO1, COQ10B, PSMD14, PDCL3, ANAPC10, TMSB10, MKRN2, RPS27A, RAP1GDS1,
ACP1, NT5C3A, EEF1B2, FKBP1B, MED10, SELENOK, CWC22, FOXN2, TBP, UNC50, NOAZFP, CDYL, C1D, ZNF165, PSMD1, TANK, ARPC2, TXNDC9, SERPINB8, DUSP12, B3GNT2, JAGN1, AIMP1, GBE1, TAF1B,
MEMO1, SLC38A2, DAPP1, ABI1, PYROXD1, GNPAT, RAC1, MED30, TFG, DDX1, CEBPZ, OXSR1, DPH3, HIGD1A, DDX47, DERA, COPS4, RIOK3, GORAB, CDV3, PWP1, CASP3, BMP2, TRMT6, CLINT1,
RHOA, SERPINB1, UTP25, THAP2, ABCB10, CDKN2AIP, SBDS, BLZF1, RBBP8, RAB32, NMD3, DYNLT2B, TFB1M, VAMP8, DTD1, RAB28, MZT1, EXOC1, DIMT1, DGUOK, CLIC1, MREG, AKIRIN2, ATG5, RNF7,
ZFAND2B, SPRYD7, GTF2F2, IL1RN, PMAIP1, NIF3L1, PFDN2, ZUP1, SBDSP1, BOLA3, ARL6IP6, MRPS10, RND3, TGS1, TGDS, CLTB, RDH14, BTG3, NEK11, GTF3C3, RGS20, WDR75, CAPG, TES, SACK1B,
SNAI2, MED21, FAM89A, TMEM237, GPR87, CD55, IL1R2, ABT1, ITPA, RARS2, RAB10, CNIH4, NFU1, ADGRF4, PLRG1, GSDMC, C1orf74, S100A11, NRBF2, SLC31A2, VPS4B, MYL12B, MAIP1, DUSP10, SF3B6,
LSM6, STK17A, NDUFAF2, ARL4A, RMP64, ZBTB2, MRPL35, RAB9A, KLF5, SRI, PLS3, TMEM242, NIP7, NT5C, CAMSAP2, S100A16, SREK1IP1, MRPL13, METTL5, ANXA3, FUNDC1, UGP2, SERPINB5, ADIPOR1, ACTR2,
PHLDA3, WDR43, RWDD4, PLCXD2, BLOC1S2, TIPRL, OSBPL11, BORA, IL18, SOWAHC, MPHOSPH10, MMADHC, AZI2, PDE6D, LZTFL1, CHRAC1, MRPL9, IER5, DDX50, CYSTM1, SPRTN, LRRC8A, SUMO1, TTC33, RALA,
PPP2CA, S100A14, FIP1L1, PSMC1, PCMT1, RP9, CHMP5, COMMD2, CUL3, TTC27, KCTD9, C12orf75, NOL7, KPNA4, NOL10, TXN, SNX24, DNAJB11, RP11-187C18.3, NDUFS4, KLF11, PIGF, TAF1A, SETD9, TNFRSF12A,
OSER1, TMEM267, PUS7, IDI1, SLC35B3, KBTBD2, PRKRA, KRCC1, SNRPG, FTSJ1, SEPTIN7, UBE2E3, CPSF3, PLEK2, CRIPT, TRMT11, NEDD1, XRCC4, THAP1, CLMB, RBM34, FRG1, HSPA9, RNGTT, PPP4R4,
ALG5, NUP35, ANXA1, SLC25A43, GOLGA7, CLDND1, PCNP, BRAP, EZR, CSTA, NOC3L, RBM11, MALSU1, TOPORS, ATF1, TADA1, ABRACL, SELENOS, CNOT11, CISD2, IER3, PCDHA13, MTX2, CWC27, TXNL1,
DARS1, DUSP7, LGALSL, NDUFA10, IQCB1, AC007041.2, TTC1, SLU7, OSTC, CEBPG, PUM3, PHLDA2, LURAP1L, MALL, COMMD8, FSAF1, LYPD3, GADD45A, GJB3, UXS1, EBNA1BP2, CERS3, MIMS1, SLC18B1, PINX1

Transcription factor: KCMF1 (potassium channel modulatory factor 1)
